# gga-miR-1626-3p

Organism: Gallus gallus
Source: miRDB v6.0
Method: targets predicted by MirTarget, scored from 50 to 100; a score above 80 is most likely real

Predicted targets, score 80 to 90 (96):
- ABTB1 (ankyrin repeat and BTB domain containing 1)
- ACBD3 (acyl-CoA binding domain containing 3)
- AKT3 (AKT serine/threonine kinase 3)
- ARL6 (ADP ribosylation factor like GTPase 6)
- ASB7 (ankyrin repeat and SOCS box containing 7)
- ATAD2 (ATPase family, AAA domain containing 2)
- BLCAP (bladder cancer associated protein)
- BMT2 (base methyltransferase of 25S rRNA 2 homolog)
- BRWD3 (bromodomain and WD repeat domain containing 3)
- CACNB4 (calcium voltage-gated channel auxiliary subunit beta 4)
- CAMK2A (calcium/calmodulin dependent protein kinase II alpha)
- CCSAP (centriole, cilia and spindle associated protein)
- CCSER1 (coiled-coil serine rich protein 1)
- CDHR1 (cadherin related family member 1)
- CDK5RAP1 (CDK5 regulatory subunit associated protein 1)
- CEP170 (centrosomal protein 170)
- CIMIP1 (ciliary microtubule inner protein 1)
- CMC2 (C-x(9)-C motif containing 2)
- CSF2RB (colony stimulating factor 2 receptor beta common subunit)
- CTSZ (cathepsin Z)
- CXCL14 (C-X-C motif chemokine ligand 14)
- CYSLTR1 (cysteinyl leukotriene receptor 1)
- DESI1 (desumoylating isopeptidase 1)
- DGKD (diacylglycerol kinase delta)
- ENDOUL (endonuclease, poly(U) specific)
- EVC (EvC ciliary complex subunit 1)
- FAM102A (family with sequence similarity 102 member A)
- FAM168B (family with sequence similarity 168 member B)
- FAM234B (family with sequence similarity 234 member B)
- FBXL15 (F-box and leucine rich repeat protein 15)
- FOXK1 (forkhead box K1)
- FZR1 (fizzy/cell division cycle 20 related 1)
- GAB2 (GRB2 associated binding protein 2)
- GABRA2 (gamma-aminobutyric acid type A receptor alpha2 subunit)
- GDAP1L1 (ganglioside induced differentiation associated protein 1 like 1)
- GLP2R (glucagon-like peptide 2 receptor)
- GOLGA3 (golgin A3)
- GPR17 (G protein-coupled receptor 17)
- GRIN1 (glutamate ionotropic receptor NMDA type subunit 1)
- GRK5 (G protein-coupled receptor kinase 5)
- HDHD5 (haloacid dehalogenase like hydrolase domain containing 5)
- HES5A (hes family bHLH transcription factor 5A)
- HEY2 (hes related family bHLH transcription factor with YRPW motif 2)
- HTT (huntingtin)
- IDH3A (isocitrate dehydrogenase 3 (NAD(+)) alpha)
- IPPK (inositol-pentakisphosphate 2-kinase)
- IRS4 (insulin receptor substrate 4)
- JCAD (junctional cadherin 5 associated)
- KDM6A (lysine demethylase 6A)
- KSR1 (kinase suppressor of ras 1)
- LIAS (lipoic acid synthetase)
- LOC426456 (uncharacterized LOC426456)
- LPP (LIM domain containing preferred translocation partner in lipoma)
- LRRC34 (leucine rich repeat containing 34)
- LRRN1 (leucine rich repeat neuronal 1)
- MED13 (mediator complex subunit 13)
- METTL14 (methyltransferase like 14)
- MOSPD2 (motile sperm domain containing 2)
- NDUFAF7 (NADH:ubiquinone oxidoreductase complex assembly factor 7)
- NPR3 (natriuretic peptide receptor 3)
- NUDT13 (nudix hydrolase 13)
- OSGIN1 (oxidative stress induced growth inhibitor 1)
- PABIR1 (PABIR family member 3)
- PCCA (propionyl-CoA carboxylase alpha subunit)
- PLA2G15 (phospholipase A2 group XV)
- PLCE1 (phospholipase C epsilon 1)
- PLEKHA5 (pleckstrin homology domain containing A5)
- POLK (DNA polymerase kappa)
- PRUNE2 (prune homolog 2)
- PURG (purine rich element binding protein G)
- RAB5B (RAB5B, member RAS oncogene family)
- RARS2 (arginyl-tRNA synthetase 2, mitochondrial)
- RGS4 (regulator of G-protein signaling 4)
- RIT2 (Ras like without CAAX 2)
- SAMD12 (sterile alpha motif domain containing 12)
- SGSH (N-sulfoglucosamine sulfohydrolase)
- SH3BGRL3 (SH3 domain binding glutamate rich protein like 3)
- SLC10A7 (solute carrier family 10 member 7)
- SLC22A15 (solute carrier family 22 member 15)
- SLC38A6 (solute carrier family 38 member 6)
- SNAP29 (synaptosome associated protein 29)
- SNX32 (sorting nexin 32)
- SNX4 (sorting nexin 4)
- SRPRB (SRP receptor beta subunit)
- STIL (SCL/TAL1 interrupting locus)
- SYNGR3 (synaptogyrin 3)
- TERB1 (telomere repeat binding bouquet formation protein 1)
- TERF1 (telomeric repeat binding factor 1)
- TMEM17 (transmembrane protein 17)
- TPP2 (tripeptidyl peptidase 2)
- TRAF3IP2 (TRAF3 interacting protein 2)
- TRIB2 (tribbles pseudokinase 2)
- TTC39C (tetratricopeptide repeat domain 39C)
- UBLCP1 (ubiquitin like domain containing CTD phosphatase 1)
- UBXN2B (UBX domain protein 2B)
- ZFHX3 (zinc finger homeobox 3)

Predicted targets, score 90 to 100 (41):
- ADGRB1 (adhesion G protein-coupled receptor B1)
- AFF4 (AF4/FMR2 family member 4)
- ARFGAP1 (ADP ribosylation factor GTPase activating protein 1)
- B9D1 (B9 domain containing 1)
- BHLHE40 (basic helix-loop-helix family member e40)
- C1GALT1C1 (C1GALT1 specific chaperone 1)
- C6orf89 (C6orf89 homolog)
- CERT1 (ceramide transporter 1)
- CHDH (choline dehydrogenase)
- CHRNA7 (cholinergic receptor nicotinic alpha 7 subunit)
- CRCBL (cytokine receptor common subunit beta-like)
- DOC2B (double C2 domain beta)
- FAM219A (family with sequence similarity 219 member A)
- GRIFIN (galectin-related inter-fiber protein)
- IDI1 (isopentenyl-diphosphate delta isomerase 1)
- KBTBD8 (kelch repeat and BTB domain containing 8)
- KCNJ4 (Potassium inwardly rectifying channel subfamily J member 4)
- KCTD7 (potassium channel tetramerization domain containing 7)
- KDM7A (lysine demethylase 7A)
- KMT5A (lysine methyltransferase 5A)
- LGI2 (leucine rich repeat LGI family member 2)
- LOC418414 (uncharacterized LOC418414)
- LOC423752 (uncharacterized LOC423752)
- LPIN2 (lipin 2)
- MFSD4A (major facilitator superfamily domain containing 4A)
- N4BP2 (NEDD4 binding protein 2)
- PALM2AKAP2 (PALM2-AKAP2 fusion)
- PCMTD2 (protein-L-isoaspartate (D-aspartate) O-methyltransferase domain containing 2)
- PRIMPOL (primase and DNA directed polymerase)
- PRKCDBP (protein kinase C delta binding protein)
- RBFOX1 (RNA binding fox-1 homolog 1)
- SLC25A36 (solute carrier family 25 member 36)
- SMAD5 (SMAD family member 5)
- STXBP6 (syntaxin binding protein 6)
- SUCLG2 (succinate-CoA ligase GDP-forming beta subunit)
- TAPT1 (transmembrane anterior posterior transformation 1)
- TFAP2B (transcription factor AP-2 beta)
- USP48 (ubiquitin specific peptidase 48)
- XKR6 (XK related 6)
- XPR1 (xenotropic and polytropic retrovirus receptor 1)
- ZBTB43 (zinc finger and BTB domain containing 43)

Transcript models since retired from RefSeq, score 80 or more (90):
XM_015293641 XM_015293720 XM_015291953 XM_015291932 XM_004937731 XM_015286159 XM_004945338 XM_004936202 XM_015278116 XM_015288466 XM_015294589 XM_015291892 XM_004939384 XM_015292536 XM_015288465 XM_015283966 XM_015291960 XM_004945340 XM_015283222 XM_015294595 XM_015279525 XM_015294594 XM_015291936 XM_004937046 XM_003642478
XM_015283228 XM_015288236 XM_015277635 XM_015293968 XM_015283225 XM_015291924 XM_015283226 XM_015288794 XM_015276230 XM_414420 XM_015283984 XM_015277214 XM_004937725 XM_015288805 XM_015291883 XM_015282543 XM_004940072 XM_015278297 XM_015284730 XM_015297154 XM_015285483 XM_015291980 XM_004945336 XM_004942023 XM_004937722
XM_015294493 XM_015291876 XM_015296316 XM_015294593 XM_015283054 XM_004942024 XM_015277636 XM_015291988 XM_004948161 XM_015277216 XM_004935456 XM_015283221 XM_015286513 XM_015275618 XM_015279856 XM_015277222 XM_015279494 XM_015291896 XM_015283224 XM_015283223 XM_015291886 XM_015283021 XM_015279241 XM_015294063 XM_015288813
XM_015291912 XM_429858 XM_015286512 XM_015291870 XM_004935457 XM_004937723 XM_015291903 XM_015288799 XM_015279854 XM_015277634 XM_015278298 XM_004944148 XM_015288579 XM_004942027 XM_419477
